pyrazolanthrone
Homo sapiens, Probes & Drugs

Targets (33):
- CDC7 (cell division cycle 7): biochemical pActivity 5.8
- CSNK2A1 (casein kinase 2 alpha 1): biochemical pActivity 6.19
- CSNK2A2 (casein kinase 2 alpha 2): biochemical pActivity 6.19
- CSNK2A3 (casein kinase 2 alpha 3): biochemical pActivity 6.19
- CSNK2B (casein kinase 2 beta): biochemical pActivity 6.19
- DBF4 (DBF4-CDC7 kinase regulatory subunit): biochemical pActivity 5.8
- ERN1 (endoplasmic reticulum to nucleus signaling 1): biochemical pActivity 6.14
- FGFR1 (fibroblast growth factor receptor 1): biochemical pActivity 5.62
- FLT3 (fms related receptor tyrosine kinase 3): biochemical pActivity 7.05
- FLT4 (fms related receptor tyrosine kinase 4): biochemical pActivity 6.52
- HASPIN (histone H3 associated protein kinase): biochemical pActivity 6.29
- HDAC6 (histone deacetylase 6): biochemical pActivity 5.62
- IKBKB (inhibitor of nuclear factor kappa B kinase subunit beta): biochemical pActivity 5.99
- INSR (insulin receptor): biochemical pActivity 5.4
- JAK1 (Janus kinase 1): biochemical pActivity 5.33
- JAK3 (Janus kinase 3): biochemical pActivity 6.39
- KDR (kinase insert domain receptor): biochemical pActivity 5.53
- KIT (KIT proto-oncogene, receptor tyrosine kinase): biochemical pActivity 6.06
- MAPK10 (mitogen-activated protein kinase 10): inhibitor; biochemical pActivity 7.05; cellular pActivity 7.66
- MAPK8 (mitogen-activated protein kinase 8): inhibitor; biochemical pActivity 7.4; cellular pActivity 7.0
- MAPK9 (mitogen-activated protein kinase 9): inhibitor; biochemical pActivity 7.4; cellular pActivity 7.08
- MELK (maternal embryonic leucine zipper kinase): biochemical pActivity 6.96
- NTRK1 (neurotrophic receptor tyrosine kinase 1): biochemical pActivity 7.16
- PDK1 (pyruvate dehydrogenase kinase 1): biochemical pActivity 5.97
- PDPK1 (3-phosphoinositide dependent protein kinase 1): biochemical pActivity 5.9
- PIM1 (Pim-1 proto-oncogene, serine/threonine kinase): biochemical pActivity 5.48
- PIM2 (Pim-2 proto-oncogene, serine/threonine kinase): biochemical pActivity 5.98
- PTK2 (protein tyrosine kinase 2): biochemical pActivity 5.41
- RET (ret proto-oncogene): biochemical pActivity 5.96
- SYK (spleen associated tyrosine kinase): biochemical pActivity 5.75
- TNK2 (tyrosine kinase non receptor 2): biochemical pActivity 5.64
- TTK (TTK protein kinase): inhibitor; biochemical pActivity 7.01; cellular pActivity 5.05
- TYK2 (tyrosine kinase 2): biochemical pActivity 6.06
